Organism: Homo sapiens
Source: miEAA, miRTarBase mature

microRNAs (109):
- hsa-miR-103a-3p
- hsa-miR-107
- hsa-miR-1229-3p
- hsa-miR-1236-5p
- hsa-miR-125b-2-3p
- hsa-miR-1285-3p
- hsa-miR-1292-3p
- hsa-miR-1321
- hsa-miR-154-5p
- hsa-miR-16-5p
- hsa-miR-19a-3p
- hsa-miR-19b-3p
- hsa-miR-214-5p
- hsa-miR-218-5p
- hsa-miR-24-3p
- hsa-miR-25-3p
- hsa-miR-3160-3p
- hsa-miR-3187-5p
- hsa-miR-3190-5p
- hsa-miR-32-5p
- hsa-miR-3202
- hsa-miR-339-5p
- hsa-miR-3606-3p
- hsa-miR-363-3p
- hsa-miR-367-3p
- hsa-miR-3675-3p
- hsa-miR-3689d
- hsa-miR-371b-5p
- hsa-miR-373-5p
- hsa-miR-383-3p
- hsa-miR-3926
- hsa-miR-3929
- hsa-miR-4282
- hsa-miR-4284
- hsa-miR-4434
- hsa-miR-4457
- hsa-miR-4475
- hsa-miR-4478
- hsa-miR-4510
- hsa-miR-4516
- hsa-miR-4533
- hsa-miR-4537
- hsa-miR-455-3p
- hsa-miR-4633-3p
- hsa-miR-4663
- hsa-miR-4684-5p
- hsa-miR-4698
- hsa-miR-4733-5p
- hsa-miR-4739
- hsa-miR-4756-5p
- hsa-miR-4765
- hsa-miR-4793-3p
- hsa-miR-4799-5p
- hsa-miR-500a-3p
- hsa-miR-500a-5p
- hsa-miR-508-5p
- hsa-miR-513a-3p
- hsa-miR-513b-5p
- hsa-miR-513c-3p
- hsa-miR-5189-5p
- hsa-miR-548s
- hsa-miR-5703
- hsa-miR-5708
- hsa-miR-587
- hsa-miR-6079
- hsa-miR-612
- hsa-miR-6127
- hsa-miR-6129
- hsa-miR-6130
- hsa-miR-6133
- hsa-miR-6134
- hsa-miR-616-5p
- hsa-miR-638
- hsa-miR-6499-3p
- hsa-miR-6500-5p
- hsa-miR-6512-3p
- hsa-miR-6514-3p
- hsa-miR-6516-5p
- hsa-miR-658
- hsa-miR-661
- hsa-miR-6720-5p
- hsa-miR-6721-5p
- hsa-miR-6760-5p
- hsa-miR-6771-3p
- hsa-miR-6811-3p
- hsa-miR-6847-3p
- hsa-miR-6849-3p
- hsa-miR-6851-5p
- hsa-miR-6860
- hsa-miR-6874-5p
- hsa-miR-6878-5p
- hsa-miR-6880-5p
- hsa-miR-6892-5p
- hsa-miR-7160-5p
- hsa-miR-7162-3p
- hsa-miR-766-3p
- hsa-miR-767-5p
- hsa-miR-7703
- hsa-miR-7846-3p
- hsa-miR-7850-5p
- hsa-miR-7854-3p
- hsa-miR-7977
- hsa-miR-8063
- hsa-miR-8077
- hsa-miR-877-5p
- hsa-miR-92a-3p
- hsa-miR-92b-3p
- hsa-miR-939-3p
- hsa-miR-95-5p

microRNA set: OTUD7B
